Set: endoplasmic reticulum
Species: Homo sapiens
Database: Harmonizome dataset LOCATE Predicted Protein Localization Annotations
Description: The irregular network of unit membranes, visible only by electron microscopy, that occurs in the cytoplasm of many eukaryotic cells. The membranes form a complex meshwork of tubular channels, which are often expanded into slitlike cavities called cisternae. The ER takes two forms, rough (or granular), with ribosomes adhering to the outer surface, and smooth (with no ribosomes attached). (Gene Ontology, GO_0005783)
Link: http://locate.imb.uq.edu.au/searchpages/HumanGO:0005783.shtml
Set type: cellular component
Association: protein-cellular component associations by sequence similarity to localization sequences
Measurement: association by computational motif search

Genes (1041):
SLC24A4, ALCAM, RRBP1, INTS14, ARL2BP, EGLN1, TPGS2, FREM1, SERPINA13P, PARD6G, LGI3, PTPRO, OMA1, UAP1, WHAMM, MOSPD2, B4GALT6, THSD1, AUP1, HSD17B11, CYP3A7, SRPRA, CHST8, TMED3, SFXN4,
RXFP2, REEP2, NCAM1, ALDH3B1, TRPM2, KRTDAP, PRXL2A, ECSIT, RNF123, ALG8, SELENOW, VN1R1, PGRMC1, ERAP1, LCN9, MKLN1, GINM1, ABCB4, PDGFRA, HPSE, MTBP, GARS1, ERGIC2, MINDY3, THEMIS,
HNRNPH1, CDH3, CYP26A1, LVRN, CFHR1, DNAJC9, ATP9B, NOS2, CEMIP, TECR, MOG, SIAE, SLC44A3, NDNF, REEP1, TBL2, HEXB, PNPO, ALG6, UGT8, CSGALNACT1, DEXI, LOC647275, AFG3L1P, FGL1,
CPED1, CETP, NAALAD2, MFN1, ID3, ALG9, PRDX4, DNAJC10, CYP4F12, PLOD2, SLC36A2, ALG2, CYP3A43, ENPP5, CANX, EGLN2, HM13, MAGT1, OCLM, BCO2, IDS, CCBE1, TRPM3, GPHRA, TAFAZZIN,
VAPB, OS9, PIGA, OGN, THAP9, REN, ABHD17B, TXNDC12, SCGB1C1, SC5D, CATSPERE, VAPA, CD9, TMEM41A, LPGAT1, TBXAS1, RIC8A, ZMYM6, NOS3, RNASEL, APH1A, TMEM138, TMX1, ANKH, CLRN3,
PCNX2, SYVN1, MROH9, WASHC4, AMFR, CHPT1, BTNL3, ENPP4, POLE2, PIGB, COQ10A, P3H1, TMED10, RMP64, SLC38A2, ABCA4, KIR2DL4, BCAP29, MTCP1, NXNL2, FIBP, FRMD3, GSTM3, TCL1A, NPTN,
RYR1, TMED5, SERPINA6, SAXO2, HSD17B13, POFUT1, PDIA5, EGLN3, VWA7, PPP4R3A, CLPTM1L, CA5BP1, PUS10, VSTM1, TGOLN2, SIGMAR1, DDX55, MEST, GSTT1, XPO5, TMUB1, CYP4X1, DHDDS, ERN2, EXTL3,
LINC00527, SDF2, CYP1A1, ENPP7, FKBP10, TRMT11, CACNA1A, PDIA4, CD180, CHST10, GYS2, UGT3A2, SUMF2, ERO1B, WDR36, KCNK2, BEND6, ADTRP, UGT2A3, PGLS, CATSPER3, SRD5A3, CES3, ABCC2, EBLN2,
CYP4V2, GTPBP8, PPIAP19, FCER1A, LAT, ADGRV1, UGT1A4, CERS3, LAIR2, BIK, FAT1, ST7, CES4A, GTF3C1, TMEM182, CYB5R1, CYP2F1, ANO1, CYP2A7, SRD5A2, GALE, TOP1MT, SERPINA2, MYH10, SPTLC1,
CMAHP, TRAM2, PCID2, CYP2C9, C1GALT1C1, DHRS7C, PRDX3, CATSPER2, PYY2, ATP1B3, PDIA2, SLC9C1, ATP6AP1, CACNA1B, SMDT1, KICS2, CYP2B6, TRABD2A, KCNIP4, UFM1, TSHR, AMACR, BCHE, FKTN, TM7SF2,
AKR1B15, SERPINI2, DNAJC14, OSCP1, NDUFAF7, PPIL4, ANK1, SLC10A7, AFG1L, EXT2, AIDA, TMED7-TICAM2, NOMO1, PIGK, MAN2A1, FKBP2, CYP7A1, ATP6AP2, NIPAL3, CERS2, STAG3L4, SRL, CALU, HAS3, ARAP2,
RYR2, AADACL4, SPPL2B, P3H3, DNASE1L2, EMC3, TMCO1, CDH1, RCE1, RNASE9, PTK7, EDEM2, FOXRED2, FIRRM, TBC1D31, TUBAP2, KIAA0930, SUMF1, PIGL, TEX261, TMEM273, SLC8A1, COA8, CYP2C19, ERP29,
SMIM24, ERLEC1, ANO2, ASS1, GCG, FMO1, TRPC4, RAD9B, DENND2D, ASPHD2, MFAP3L, CNTNAP4, FGFR3, CYP3A4, XK, HSD17B7P2, SDF2L1, TRPM7, PORCN, PGAP1, MYDGF, ITPR3, GSTM4, UGT1A6, DEPDC1B,
CADPS2, P4HA2, DRAM1, SLC9A5, ENTPD7, UGT3A1, SAA1, TMEM165, NSDHL, ICMT, ZNF511, LMBRD2, MOGS, POMGNT2, IPO13, AP5Z1, RNF213, ARMH4, NPFF, NOX4, AGPAT4, SSR1, ATAD2, GOT1L1, SRGN,
GPAA1, NRDC, TAF1D, CRNDE, SELENOT, SERPINF1, SCN5A, EOGT, LAMTOR4, ACHE, PIGO, TMEM244, DHRS13, POGLUT2, SERPINA3, CALR3, CYP2J2, FRAS1, TDH, P3H2, DPAGT1, CLCN6, CD2, ELMO2, HPS1,
CES2, CRTAP, DIO2, FCRL5, MRGPRG, POR, ENPP6, RTN4, MMP19, CYP2A13, EI24, PCDH19, GRIK1, GPR108, UBE2G1, EEF1DP1, VNN3P, GBA3, POMT2, PECAM1, PNLIPRP2, PTPRN2, UTS2B, CYP3A5, HS2ST1,
CYP2D6, ST3GAL3, SGPL1, ALPP, CDC14A, OTOL1, BRD9, GLT8D2, NEMP2, CD47, CERS6, CYP4A22, SELENOS, FCN1, BAGE, GYG1, MGAT1, AADACL3, HMOX2, TYW1, ASAP1-IT1, SELENOI, TMED6, ATP11C, FMO5,
SLC22A5, PTPRA, ABHD13, CSNK1E, UBL4B, NDOR1, TAS2R41, PMCH, EEF1E1, DDRGK1, ERGIC3, LOC93432, BEST1, MBOAT4, GSTA12P, FGA, P4HB, MAN1B1, FGFR1, OASL, GYPA, SDF4, GSG1, EFHD1, CALB2,
CD99, DSEL, ABHD4, SYNJ2, POMT1, S100A2, SSR4, RCN1, PLCB2, BCAP31, ERO1A, SERPINB1, CIB4, H6PD, RPN2, UGT1A5, DNAJC22, TMEM26, GPC4, C3orf38, FGFR2, UGGT1, MBTPS2, PIGX, PIGW,
OBSCN, GSTM1, P4HA1, SERPINA1, FDCSP, ABCB11, GABRR3, GSTM5, CCDC134, LOC643201, TRAM1, PRR4, UGT2B28, PCBD2, BPHL, IL22, PDGFRL, CD52, CYP2C8, SLC35E1, GALNT1, ZMPSTE24, TMEM87A, MTARC1, EXT1,
SLC38A10, TGDS, NLGN3, PRKY, CYP46A1, IFT25, GPR107, BSPRY, MMGT1, TCAIM, LRRTM2, AGAP9, LSM14B, CYP19A1, SLC35B4, NKAIN1, VN1R5, UBXN8, ITIH3, TSBP1, TEX19, TMEM38B, MSMO1, CLGN, PTGS2,
SERPINI1, SERPINH1, FMO4, MXRA7, CHST12, SLC12A4, TRPM1, PRKACB, PRKCSH, ING3, NOMO2, NPIPA3, GNPTAB, SDR42E1, KIAA1549L, SMAGP, APOB, ANAPC16, PDIA3, SACS, DNAJC16, AGTRAP, P2RX4, DPM3, ENTPD2,
SPAG9, GDNF, ITPR1, TPCN1, LBR, QTMAN, CYP2W1, CDH12, TAC4, NLGN4X, SLC36A4, ALG11, SCGB1D4, ERN1, ADA2, SERPINB2, LEPROT, EIF3L, ATP13A5, FMO3, TOR1B, GALNT11, AMPD1, ACTR3BP5, RWDD2A,
TSPEAR, SPPL2C, DPM2, EBPL, LOC728819, MRPS23, NMS, SERPINE1, UGT2B11, TMX3, CLTRN, ACTR3BP3, ANO10, SPATA6L, LGMN, ERMARD, PPA2, HS3ST1, RYR3, FMO9P, SERPINA10, EMC7, FCRL2, ZDHHC20, IL7R,
CSTPP1, RDH16, FLT3, ORC5, ISLR2, SURF4, CH25H, DDOST, ATP5MF, CYB5A, UGT2B15, DIO1, CATSPERB, DPY19L3, RNF145, CYLD, GYS1, PIGU, LPCAT3, PIGZ, PIGT, BLID, SSR3, GMDS, MAN2A2,
HMOX1, B4GALNT2, CYP4F3, PDGFRB, SPPL3, HBG2, SULF1, HSPA13, PADI4, SH3BGR, CASQ2, LOC400958, CDH5, ENTPD4, C19orf18, CYP1A2, CES1, BCS1L, GINS3, LDOC1, DNASE1, CX3CR1, ACSL4, LARGE1, CYP4B1,
SERPINF2, CYP2E1, NOS1, CDHR3, MMP1, CACNA1F, MKRN1, AADAC, STEAP3, SDR16C6P, TMEM185A, UGT1A10, EMC1, HNRNPA3P5, CATSPER1, CYP2B7P, UQCR10, C1R, MYO1A, OGDHL, CYP2A6, AIG1, UGT1A9, CPSF4L, GOT1,
CYP4F22, ZNF717, DNAH6, TMEM161B, SERPINA4, HAS2, GNPTG, PUDP, SSR2, PID1, DDI2, APH1B, ENOPH1, LRPAP1, AGPAT3, DERL1, ODAPH, KDSR, CD58, RNF103, HDHD2, ALB, CYP20A1, INPP5K, LEPROTL1,
TMEM229B, CDR1, DNAJB11, FAS, GAL3ST2, CCNB1IP1, FAM3B, CYP4F2, SERPING1, ENTPD5, NXPE3, SEC62, SERPINA11, GAK, EMCN, GIMAP5, MS4A13, KCNIP2, RTN2, TMX4, SLC44A5, DNASE1L3, TMEM168, CASTOR1, FAXC,
OR7E85P, LOC653653, SIRPG, UGT1A7, NDUFA1, IL10RB, LOC643770, EFCAB9, NLGN1, TMX2, WHAMMP2, C2CD2, SCGB2B2, ACTR3C, LCN6, C18orf32, UGT2B7, CD99P1, TMEM60, LRBA, MEDAG, GRIK2, MESD, UGT1A8, ASPH,
APOL1, CYP51A1, CSHL1, GXYLT1, PTPRE, RDM1, CYP4F8, CYP26B1, CD244, GYG2, PTGIS, NLGN2, SLC43A2, HSP90B3P, MTMR10, C9orf72, MYL10, TCL1B, NFE2L3, MFSD2A, LOC102725016, SCN4A, CYB5R4, GSTA4, TTBK2,
LMBRD1, MFAP3, SPCS2, ALG12, MICU3, CASQ1, SPG21, ITPR2, LCN12, SRD5A1, PLPP1, UGT2B17, INPP5A, ERP27, FMO6P, TRDMT1, QSOX1, NT5DC2, TSPAN32, CYFIP1, FRMD5, PTGS1, TRAT1, CNIH1, EXTL1,
CEL, CYP4A11, TAL1, GPR180, OSTN, SDR16C5, TEFM, MMP13, NME2, PTPMT1, ARB2A, HVCN1, NSMF, RTN1, CYP17A1, DUOX1, ALOX12P2, ATP6V0A1, GABRQ, CIMIP2C, KIT, CHST9, TM9SF3, ABHD16B, XXYLT1,
CYP2S1, ALG5, CNTNAP3B, CCNYL2, GSTM2, TMED7, G6PD, TOR3A, TMEM107, GLT8D1, EPM2A, HRC, CP, C14orf39, SLC39A14, FOXRED1, P4HA3, COL4A6, TUBBP5, PPIB, AMMECR1, HEPHL1, CES1P1, TOR1A, AADACL2,
CALR, SQLE, TRPV6, SERPINA7, P3H4, UTP4, DERL3, EDDM3A, NCOA7, SAYSD1, CYP4F11, PAM, ATF4P3, TMEM114, UGT1A3, CLRN2, GRHL1, SLC35H1, HS3ST6, CERS5, PPIF, ULBP1, CHSY1, HSD3B2, ANTXR1,
CABP4, SLC6A10PB, SPCS3, COL6A6, TMEM62, ATG4A, PCDH11X, TXNDC5, ABCA12, MOCS2, PRKX, HSD11B1L, TMED1, PLOD1, ALG1, PLOD3, TRAM1L1, HSD17B7, QTGAL, SMYD2, CWH43, LOC400927, RASGRP3, UGT2A1, PRSS23,
PLET1, SERPINA9, GPAM, MGAT4B, UTP6, TMEM218, CNTN1, ASPHD1, FAM241A, RARRES2, HP, CLU, CDC34, DNAAF9, PRKACG, TMEM150C, HSD17B3, PPIC, ALAS2, TECRL, SERHL, SERHL2, PPP2R3B, STYXL1, ALDH1B1,
UGGT2, PGC, E2F1, GBGT1, SLC4A7, DCX, LIPE, RNF122, COL3A1, ABHD12B, CST11, C1orf185, CDH17, LOC285768, PLA2G15, GIMAP6, PIGF, UGT2B4, TMIE, LTAP1, CYP2C18, TMEM135, POGLUT1, CIB1, DYNC2H1,
IFNGR2, SMIM43, RPN1, ANAPC5, DCD, NTM, CYP2R1, VPS35L, RDH8, MTRR, ADPGK, EBP, ANKAR, EIF4G2, ERP44, NUP210L, MPPED1, MINDY4B, LARGE2, CWF19L1, LIN52, PON2, FHIP2B, NENF, DNAJB9,
CES5A, RTN3, GIMAP8, LMAN1, MDP1, MTX3, SPPL2A, ABCB9, HSP90B1, CEACAM20, DESI2, EPHX1, SERPINC1, RFX3, POFUT3, TRPM8, TRDN, OPRPN, FKBP11, NUCB2, HS6ST3, NAA35, TOR2A, KITLG, CYP8B1,
GABRB3, ACOT6, DHPS, DHRS9, PDCD1LG2, MIER1, MOSPD1, RASGRP2, TUSC2, GAS2, KCNIP3, CDIPT, ABCA15P, DNAJC2, SLC8A3, CCDC88C, REEP4, TMEM97, DUSP26, C5orf46, ALDH4A1, PDIA6, CASR, IFNAR2, PODXL,
TXNDC15, CSGALNACT2, FAXDC2, LCN2, CYP7B1, NOMO3, UGT2B10, PPP4R3B, SSH3, MYPN, RPS6KA2, ATP6V0D2, PIGN, SERPINB9, RAB10, BRI3BP
